microRNA set: glial cell proliferation (GO:0014009)
Species: Homo sapiens
Database: miEAA, GO Annotations indirect mature

microRNAs (203):
hsa-miR-548e-3p, hsa-miR-1279, hsa-miR-548g-5p, hsa-miR-6749-3p, hsa-miR-6853-5p, hsa-miR-519d-3p, hsa-miR-4434, hsa-miR-211-5p, hsa-miR-6743-5p, hsa-miR-602, hsa-miR-4790-5p, hsa-miR-369-3p, hsa-miR-454-3p, hsa-miR-6885-3p, hsa-miR-548az-3p, hsa-miR-1251-5p, hsa-miR-548f-5p, hsa-miR-539-5p, hsa-miR-25-3p, hsa-miR-133a-3p, hsa-miR-6884-3p, hsa-miR-3529-3p, hsa-miR-3618, hsa-miR-138-5p, hsa-miR-5684,
hsa-miR-4516, hsa-miR-1253, hsa-miR-30b-5p, hsa-miR-6756-3p, hsa-miR-2392, hsa-miR-4795-5p, hsa-miR-20a-5p, hsa-miR-132-3p, hsa-miR-3666, hsa-miR-30c-5p, hsa-miR-519b-3p, hsa-miR-203a-5p, hsa-miR-6824-5p, hsa-miR-3158-5p, hsa-miR-548aw, hsa-miR-573, hsa-miR-185-3p, hsa-miR-4776-3p, hsa-miR-320e, hsa-miR-765, hsa-miR-6808-5p, hsa-miR-363-3p, hsa-miR-8061, hsa-miR-4528, hsa-miR-221-3p,
hsa-miR-339-5p, hsa-miR-561-3p, hsa-miR-17-5p, hsa-miR-122b-3p, hsa-miR-1287-3p, hsa-miR-136-3p, hsa-miR-106a-5p, hsa-miR-1252-5p, hsa-miR-5588-5p, hsa-miR-4475, hsa-miR-548z, hsa-miR-3613-3p, hsa-miR-7854-3p, hsa-miR-32-5p, hsa-miR-92a-3p, hsa-miR-4802-3p, hsa-miR-6813-5p, hsa-miR-555, hsa-miR-5703, hsa-miR-3163, hsa-miR-5571-5p, hsa-miR-526b-3p, hsa-miR-6886-3p, hsa-miR-128-3p, hsa-miR-335-5p,
hsa-miR-548d-3p, hsa-miR-618, hsa-miR-432-3p, hsa-miR-139-3p, hsa-miR-1468-3p, hsa-miR-129-1-3p, hsa-miR-940, hsa-miR-7154-3p, hsa-miR-548j-3p, hsa-miR-1292-5p, hsa-miR-338-3p, hsa-miR-340-5p, hsa-miR-4659a-5p, hsa-miR-3616-5p, hsa-miR-6894-5p, hsa-miR-4656, hsa-miR-4799-3p, hsa-miR-6789-5p, hsa-miR-106b-5p, hsa-miR-548az-5p, hsa-miR-4760-5p, hsa-miR-3689d, hsa-miR-548x-5p, hsa-miR-1271-3p, hsa-miR-548c-3p,
hsa-miR-92b-3p, hsa-miR-4295, hsa-miR-197-3p, hsa-miR-3662, hsa-miR-5582-3p, hsa-miR-3658, hsa-miR-4307, hsa-miR-93-5p, hsa-miR-548ae-3p, hsa-miR-4315, hsa-miR-519c-3p, hsa-miR-548h-3p, hsa-miR-548am-3p, hsa-miR-5590-5p, hsa-miR-3187-3p, hsa-miR-4763-3p, hsa-miR-1193, hsa-miR-19a-3p, hsa-miR-21-3p, hsa-miR-204-5p, hsa-miR-548a-3p, hsa-miR-129-2-3p, hsa-miR-4435, hsa-miR-4720-5p, hsa-miR-548aj-5p,
hsa-miR-30a-5p, hsa-miR-548bb-3p, hsa-miR-596, hsa-miR-576-3p, hsa-miR-519a-3p, hsa-miR-505-3p, hsa-miR-7845-5p, hsa-miR-20b-5p, hsa-miR-376a-5p, hsa-miR-130b-3p, hsa-miR-548aq-3p, hsa-miR-6851-5p, hsa-miR-129-5p, hsa-miR-1207-5p, hsa-miR-550a-5p, hsa-miR-4276, hsa-miR-6832-3p, hsa-miR-3622b-5p, hsa-miR-6893-5p, hsa-miR-4270, hsa-miR-588, hsa-miR-7159-5p, hsa-miR-4687-5p, hsa-miR-6085, hsa-miR-148b-3p,
hsa-miR-4698, hsa-miR-6754-5p, hsa-miR-550a-3-5p, hsa-miR-30d-5p, hsa-miR-130a-3p, hsa-miR-548s, hsa-miR-5190, hsa-miR-550b-2-5p, hsa-miR-2681-5p, hsa-miR-30e-5p, hsa-miR-766-5p, hsa-miR-6779-3p, hsa-miR-1252-3p, hsa-miR-301b-3p, hsa-miR-140-5p, hsa-miR-489-3p, hsa-miR-548t-5p, hsa-miR-31-5p, hsa-miR-7844-5p, hsa-miR-4278, hsa-miR-6882-5p, hsa-miR-3134, hsa-miR-3065-5p, hsa-miR-301a-3p, hsa-miR-98-5p,
hsa-miR-548ac, hsa-miR-299-5p, hsa-miR-1267, hsa-miR-145-5p, hsa-miR-367-3p, hsa-miR-6740-5p, hsa-miR-4701-5p, hsa-miR-4531, hsa-miR-548x-3p, hsa-miR-548f-3p, hsa-miR-4441, hsa-miR-3127-3p, hsa-miR-4428, hsa-miR-6082, hsa-miR-151a-5p, hsa-miR-4470, hsa-miR-191-5p, hsa-miR-548ah-3p, hsa-miR-19b-3p, hsa-miR-4659b-5p, hsa-miR-548aj-3p, hsa-miR-212-3p, hsa-miR-548ar-3p, hsa-miR-95-5p, hsa-miR-7847-3p,
hsa-miR-455-5p, hsa-miR-4279, hsa-miR-4688
